# autosomal recessive limb-girdle muscular dystrophy type 27

Organism: Homo sapiens
Source: Alliance of Genome Resources disease annotations
Evidence codes: IAGP association of genotype and phenotype

An autosomal recessive limb-girdle muscular dystrophy characterized by progressive muscle weakness primarily affecting the lower limbs and resulting in walking difficulty or loss of ambulation that has material basis in homozygous or compound heterozygous mutation in the JAG2 gene on chromosome 14q32.

Associated genes (1):
- JAG2 (jagged canonical Notch ligand 2): implicated, IAGP

Identifier: DOID:0061133
Synonyms: LGMDR27; MUSCULAR DYSTROPHY, LIMB-GIRDLE, AUTOSOMAL RECESSIVE 27
Parent terms: is a autosomal recessive limb-girdle muscular dystrophy
